Organism: Homo sapiens
Source: Harmonizome dataset DGIdb Drug Targets 2026
Set type: drug
Association: protein-drug associations by data aggregation and curation
Measurement: association by data aggregation

Genes (10):
KCNJ6, ACP5, DBH, AFP, COMT, NOS1, BDNF, OPRM1, HTR2A, DRD2

Gene list: ANALGESIC AGENT
Link: https://dgidb.org/results?searchType=drug&searchTerms=ANALGESIC AGENT
